Disease: primary ciliary dyskinesia 26
Species: Homo sapiens
Database: Rat Genome Database disease ontology annotations
Description: A primary ciliary dyskinesia that is characterized by autosomal recessive inheritance with inner and outer dynein arm defect, neonatal respiratory distress, recurrent upper and lower airway disease, bronchiectasis, and variable occurence of laterality defects and has material basis in homozygous or compound heterozygous mutation in the C21ORF59 gene on chromosome 21q22.
Identifier: DOID:0110627
Synonyms: CFAP298-RELATED DISORDERS; CILD26; primary ciliary dyskinesia 26 with or without situs inversus
Parent terms: is a primary ciliary dyskinesia
Evidence codes: IAGP association of genotype and phenotype

Genes annotated directly (1):
- CFAP298 (cilia and flagella associated protein 298): IAGP from OMIM
